replisome
Sus scrofa, Gene Ontology annotations

A multi-component enzymatic machine at the replication fork which mediates DNA replication. Includes DNA primase, one or more DNA polymerases, DNA helicases, and other proteins.

Identifier: GO:0030894
Parent terms: is a protein-DNA complex; part of replication fork
Child terms with annotated genes: nuclear replisome (18)
Aspect: cellular component
Evidence codes: IEA electronic annotation

Genes annotated directly (1):
- DONSON (DNA replication fork stabilization factor DONSON): part of, IEA

Further genes annotated to more specific terms (18):
RPA2, PRIM1, RPA1, SMARCAL1, XPA, PRIM2, PRPF19, BCAS2, TONSL, POLA2, HELB, POLD1, POLD4, POLD2, POLA1, RPA3, POLD3, TWNK
